Organism: Candida albicans SC5314
Source: Candida Genome Database phenotype annotations

Genes whose perturbation gives this phenotype (1):
- SNF7 (ESCRT-III subunit protein): null, homozygous diploid, classical genetics PMID:20026677

Phenotype: metal resistance: decreased (lithium(1+))
Parent terms: is a metal resistance: decreased
